Compound: bifonazole
Species: Homo sapiens
Database: DSigDB
Evidence: PubChem bioassay activity

Targets (17):
- AR (androgen receptor): Ratio Potency (uM) 23.0141 uM; Potency 23.9145 uM
- TDP1 (tyrosyl-DNA phosphodiesterase 1): Potency 10.3225 uM; Potency 23.1093 uM; Potency 23.715 uM
- HSPB1 (heat shock protein family B (small) member 1): Ratio Potency (uM) 17.4408 uM
- AHR (aryl hydrocarbon receptor): Potency 1.0591 uM; AhR Potency (uM) 5.10819 uM
- BAZ2B (bromodomain adjacent to zinc finger domain 2B): Potency 19.9526 uM; Potency 25.1189 uM
- GMNN (geminin DNA replication inhibitor): Potency 10.3225 uM
- NPBWR1 (neuropeptides B and W receptor 1)
- PLA2G1B (phospholipase A2 group IB): IC50_Mean 8.89 uM
- CYP19A1 (cytochrome P450 family 19 subfamily A member 1): Potency 0.7498 uM
- NR1H4 (nuclear receptor subfamily 1 group H member 4): Ratio Potency (uM) 18.8322 uM
- PPP1CA (protein phosphatase 1 catalytic subunit alpha)
- PPARD (peroxisome proliferator activated receptor delta): Potency 26.6011 uM
- LYPLA2 (lysophospholipase 2)
- ALDH1A1 (aldehyde dehydrogenase 1 family member A1): Potency 22.3872 uM
- ATG4B (autophagy related 4B cysteine peptidase): IC50_Mean 8.5 uM
- NR3C1 (nuclear receptor subfamily 3 group C member 1): Potency 23.9145 uM
- HSP90AA1 (heat shock protein 90 alpha family class A member 1): AC50_uM 1.064 uM
